peptidyl-hypusine biosynthetic process
Arabidopsis thaliana, Gene Ontology annotations

The modification of peptidyl-lysine to form hypusine, peptidyl-N6-(4-amino-2-hydroxybutyl)-L-lysine, an unusual amino acid synthesized post-translationally.

Identifier: GO:0008612
Synonyms: hypusine anabolism; hypusine anabolism from peptidyl-lysine; hypusine biosynthesis; hypusine biosynthetic process; hypusine biosynthetic process from peptidyl-lysine; hypusine formation
Parent terms: is a biosynthetic process; is a protein maturation
Aspect: biological process
Evidence codes: IEA electronic annotation; ISS sequence or structural similarity

Genes annotated directly (2):
- DHS (deoxyhypusine synthase): involved in, IEA
- AT3G58180 (ARM repeat superfamily protein): involved in, IEA; ISS
